Phenotype: Abnormal dark-adapted electroretinogram
Species: Homo sapiens
Database: Human Phenotype Ontology gene annotations
Description: An electroretinographic anomaly detected by dark-adapted full-field ERG. The dark adapted ERG targets rod-pathway function.
Identifier: HP:0030469
Parent terms: is a Abnormal full-field electroretinogram
Child terms with annotated genes: Abnormal dark-adapted bright flash electroretinogram (10); Undetectable dark-adapted electroretinogram (3)

Genes with this phenotype in their diseases (1):
- RLBP1 (retinaldehyde binding protein 1): Bothnia retinal dystrophy (ORPHA:85128, very frequent)

Further genes annotated to more specific terms (11):
ABCA4, CABP4, CACNA1F, CACNA2D4, CFAP20, CFAP418, CLN3, GRK1, LRIT3, RS1, SAG
